# Akinetic mutism

Organism: Homo sapiens
Source: Human Phenotype Ontology gene annotations

The combined absence of spontaneous movement (akinesia) and speech (mutism). There may be eye movements consistent with visual tracking and the person may remember the events occurring at the time of the experience of stupor.

Genes with this phenotype in their diseases (4):
- SPG21 (SPG21 abhydrolase domain containing, maspardin): mast syndrome (OMIM:248900)
- DCX (doublecortin): Lissencephaly type 1 due to doublecortin gene mutation (ORPHA:2148, frequent)
- HTRA1 (HtrA serine peptidase 1): Cerebral autosomal recessive arteriopathy-subcortical infarcts-leukoencephalopathy (ORPHA:199354, occasional)
- PRNP (prion protein (Kanno blood group)): Inherited Creutzfeldt-Jakob disease (ORPHA:282166, frequent)

Identifier: HP:0012672
Synonyms: Stuporous mutism
Parent terms: is a Abnormal diminished volition
